Phenotype: backing uncoordinated
Species: Caenorhabditis elegans
Database: WormBase phenotype annotations
Description: Backward movement is not coordinated as in control. This often causes jerky or spastic backward locomotion.
Identifier: WBPhenotype:0000352
Parent terms: is a backward locomotion variant

Genes whose perturbation gives this phenotype (21):
- egl-31: (allele) WBPaper00000635
- F53F10.9: (allele) WB:WBVar00089559
- mab-24: (allele) WB:WBVar00144609
- mab-9 (T-box protein 12): (RNAi) WBPaper00003958
- mcm-4 (DNA replication licensing factor mcm-4): (allele) WB:WBVar00144022
- mir-8205 (ncRNA): (allele) WB:WBVar00250889
- rad-54.L2 (Helicase ARIP4;Helicase ATP-binding domain-containing protein): (RNAi) WBPaper00005486
- ric-4 (Synaptosomal-associated protein): (allele) WB:WBVar00088826
- sdn-1 (Syndecan;putative syndecan): (allele) WBPaper00026825
- snt-1 (C2 domain-containing protein;Synaptotagmin-1): (allele) WBPaper00001709
- tln-1 (FERM domain-containing protein;I/LWEQ domain-containing protein;Talin central domain-containing protein): (allele) WB:WBVar00143069
- tni-1 (Troponin I 1): (RNAi) WBPaper00025009
- unc-108 (Ras-related protein Rab-2): (allele) WB:WBVar00089559
- unc-11 (Phosphatidylinositol-binding clathrin assembly protein unc-11): (allele) WBPaper00001709
- unc-27 (Troponin I 2): (RNAi) WBPaper00025009
- unc-4 (Homeobox protein unc-4): (allele) WB:WBVar00142975
- unc-45 (UNC-45/Cro1/She4 central domain-containing protein): (allele) WB:WBVar00000362; (allele) WB:WBVar00088578
- unc-59 (Septin): (allele) WB:WBVar00250889; (allele) WB:WBVar00250900
- unc-6 (Netrin unc-6): (allele) WBPaper00033081
- unc-61 (Septin;Septin-type G domain-containing protein): (allele) WB:WBVar00143048
- unc-65: (allele) WB:WBVar00143138
